# Smc5-Smc6 complex

Organism: Xenopus laevis
Source: Gene Ontology annotations
Aspect: cellular component
Evidence codes: IEA electronic annotation; ISS sequence or structural similarity

A conserved complex that contains a heterodimer of SMC proteins (Smc5p and Smc6p, or homologs thereof) and several other proteins, and is involved in DNA repair and maintaining cell cycle arrest following DNA damage. In S. cerevisiae, this is an octameric complex called Mms21-Smc5-Smc6 complex, with at least five of its subunits conserved in fission yeast and humans.

Genes annotated directly (6):
- nsmce4a.S (NSE4 homolog A, SMC5-SMC6 complex component S homeolog): part of, IEA
- nsmce2.L (NSE2 (MMS21) homolog, SMC5-SMC6 complex SUMO ligasee L homeolog): part of, IEA; ISS
- smc5.S (structural maintenance of chromosomes 5 S homeolog): part of, ISS
- smc6.L (structural maintenance of chromosomes 6, gene 1 L homeolog): part of, ISS
- nsmce1.L (NSE1 homolog, SMC5-SMC6 complex component L homeolog): part of, IEA; ISS
- nsmce4a.L (NSE4 homolog A, SMC5-SMC6 complex component L homeolog): part of, IEA

Identifier: GO:0030915
Parent terms: is a SUMO ligase complex; part of condensed chromosome
